regulation of trans-synaptic signaling by BDNF, modulating synaptic transmission (GO:0150035)
Rattus norvegicus, miEAA, GO Annotations indirect mature

microRNAs (3):
- rno-miR-292-5p
- rno-miR-30a-5p
- rno-miR-30e-5p
